# viral encephalitis

Organism: Mus musculus
Source: Alliance of Genome Resources disease annotations
Evidence codes: IEA electronic annotation

An encephalitis that involves inflammation of the brain caused by viral infection.

Associated genes (3):
- Becn1 (beclin 1, autophagy related): marker via orthology, IEA based on BECN1 (Hsa)
- E2f1 (E2F transcription factor 1): marker via orthology, IEA based on E2F1 (Hsa)
- Mmp9 (matrix metallopeptidase 9): marker via orthology, IEA based on MMP9 (Hsa)

Further genes annotated to more specific terms (13):
- Kir3dl1 (killer cell immunoglobulin-like receptor, three domains, long cytoplasmic tail, 1)
- Nefl (neurofilament, light polypeptide)
- Traf3 (TNF receptor-associated factor 3)
- S100b (S100 protein, beta polypeptide, neural)
- Ccr5 (C-C motif chemokine receptor 5)
- Ace (angiotensin I converting enzyme)
- Kir3dl2 (killer cell immunoglobulin-like receptor, three domains, long cytoplasmic tail, 2)
- Ifnl2 (interferon lambda 2)
- Rfc1 (replication factor C (activator 1) 1)
- Tyrobp (TYRO protein tyrosine kinase binding protein)
- Ifnl3 (interferon lambda 3)
- Cd40 (CD40 antigen)
- Cd40lg (CD40 ligand)

Identifier: DOID:646
Synonyms: epidemic encephalitides; epidemic encephalitis; viral infectious encephalomyelitis
Parent terms: is a Central Nervous System Viral Diseases; is a Infectious Encephalitis
Child terms with annotated genes: progressive multifocal leukoencephalopathy (1); subacute sclerosing panencephalitis (4); Herpes Simplex Encephalitis (1); Arbovirus Encephalitis (7)
